plasma membrane (part 2 of 2)
Sus scrofa, Gene Ontology annotations

The membrane surrounding a cell that separates the cell from its external environment. It consists of a phospholipid bilayer and associated proteins.

Identifier: GO:0005886
Synonyms: cell membrane; cellular membrane; cytoplasmic membrane; plasmalemma
Parent terms: is a membrane; part of cell periphery
Child terms with annotated genes: cornified envelope (33); immunological synapse (32); phagocytic cup (21); external side of plasma membrane (283); cytoplasmic side of plasma membrane (118); lateral plasma membrane (45); extrinsic component of plasma membrane (77); leading edge membrane (117); cell trailing edge membrane (2); growth cone membrane (5); sarcolemma (85); cell body membrane (12); tetraspanin-enriched microdomain (7); sperm plasma membrane (20); plasma membrane region (945); plasma membrane protein complex (507); apical plasma membrane urothelial plaque (3)
Aspect: cellular component
Further genes annotated only to more specific terms: 506
Evidence codes: EXP inferred from experiment; IBA biological aspect of ancestor; IDA direct assay; IEA electronic annotation; IMP mutant phenotype; ISS sequence or structural similarity; NAS non-traceable author statement; TAS traceable author statement

Genes annotated directly: is active in, IBA | located in, IEA, continued:
LOC100519759, A0A287AD94, LOC100153468, LOC110258551, PRRT2, LOC110258113, CA4, LOC110260849, TYRO3, LOC100156664, A0A287AQ62, LOC100524855, A0A8W4FIX3, A0A287AG14, LOC100525729, DGKI, EPHA10, LOC110259162, LOC110255256, A0A287A9E1, F1RHR1, LOC102167475, A0A286ZL50, A0A5G2QVA1, OR51G2,
GABRA1, CBARP, ATP12A, LRRC32, PREX1, LOC100157581, LOC100523717, EZR, PI4K2B, FFAR1, A0A5G2R4T5, LOC110258870, SIT1, RND3, LOC110256971, F1RPI1, SLC39A10, LRRK2, GPR152, LOC100522735, OPCML, MCHR2, LOC110257045, A0A8W4FFW6, A0A8W4FKP1,
FRMPD1, LOC100521529, A0A8D0XHF5, CNTNAP4, A0A8W4FID3, PIGE-108A11.3, ANO10, MPIG6B, LOC110258263, LOC110259644, ABCC1, LOC110259715, CNNM2, LOC102166816, A0A5G2QV06, A0A8W4F9K3, SLC41A2, LOC110258155, AMER2, LOC100524365, TMEM100, TPBG, LOC110258131, NALF1, EMP1,
STXBP3, LOC100622582, LOC100521433, A0A8W4F7P8, LOC110260676, OR8B4, OR51B5, LOC100511681, ANKRD27, CHRND, LOC110259632, A0A8W4FK94, RXFP1, A0A8W4F931, F1SUP4, A0A5G2QEB6, A0A8W4FEC6, APLP1, CLDN23, SLC39A1, LOC100518655, ABCG5, SLC24A1, SLC39A11, SH2B2,
KCTD3, TSPAN1, S1PR3, OR10J3, A0A287AU39, LOC100154422, A0A8W4FN45, CD5, ENTPD3, LOC100621552, LOC110258386, OTOP3, KREMEN1, A0A8W4F9L1, KCNK12, LOC110258240, A0A287B7L1, LOC100624276, GPRIN1, A0A5G2R224, LOC100623928, LOC110259258, A0A287AL06, PLIN4, LOC100621272,
PLPPR4, SLC27A6, BEST2, ERBB2, DOCK5, OR10AC1, RET, LOC100626190, LOC100522184, CLDN1, LOC100511440, LOC100155088, LOC100157953, OR6X1, LOC100524015, LOC100739368, NRAS, EPHA7, LOC100621039, LOC100152708, A0A287BCB6, OR10A3R, NOS3, F1RNH5, TLR7,
ANKS4B, LOC110256082, TNFRSF12A, IL18RAP, SLC10A7, LOC110256239, OR51L1, A0A8W4FIN0, F1S930, GABRG3, A0A287A6Z3, LOC110258903, LOC100515602, LOC100625111, LOC100515852, OR13A1, TACR3, CYTH3, LOC100738443, LOC100157815, ARL4D, A0A8W4FHK9, SLC43A1, LOC100625810, LOC100152147,
LOC100520124, LOC100516985, LOC110258221, P2RY13, A0A5G2Q995, A0A287BHN8, LOC100514947, F1S3Q1, SLC29A4, LOC100739528, I3L8B4, CNTN1, A0A8D0QWI4, LOC100152475, LOC110259578, LOC100516243, A0A8D0MHF4, CDC42EP3, A0A8D0QSD6, LOC100524268, ARRDC4, LOC110258173, SLC4A8, A0A5G2RCQ8, SLC26A6,
LOC110260680, A0A8W4FEG9, ACHE, NCSTN, OR51E2, ZACN, A0A287AX08, LOC100518203, BLK, TMPRSS11B, SYT8, RRAS, A0A8W4FIE0, A0A8W4F8N2, SLC75A1, TMC7, LOC100739816, PTH2R, RALA, LOC100514671, LOC110259048, LOC100623107, DTNA, A0A8W4FI16, LOC110258482,
SLC51A, LOC100518479, A0A287BAK9, IL1RAPL1, UNC5B, A0A5G2R6Y6, A0A8W4FG07, LOC100623897, A0A5G2QWZ7, EHBP1, TSPAN15, CHRNA5, LOC100516426, SLC38A6, PCDH9, VANGL1, GPA33, LOC110259736, FGR, SLC27A1, LOC110259601, A0A287A1J4, LYPD2, LOC100521779, A0A287ASE7,
EFR3A, A0A287AA05, SEMA6A, GALR3, LOC110260592, LANCL2, F1RJA0, A0A8W4FF58, GPR83, A0A286ZXL1, DSCAML1, CNGA3, SLC39A4, PLEKHA2, ATP2B2, OR2M4, A0A8W4F9G5, LOC100524140, RALGPS1, ADCY4, LOC100157267, OR7D2, LOC110259081, TXK, MERTK,
PACSIN1, OR4K13, LOC100154042, LOC110258521, BMX, KREMEN2, A0A8W4FDL6, A0A5G2R0B8, MARCKS, A0A8W4FJM5, LOC100519859, STEAP4, MICALL2, OR52H1, MRC1, LOC110260594, LOC110259676, A0A5G2REI5, OR8K1, PACSIN3, SCN4B, LOC100620277, A0A8W4FMS2, A0A287A6K6, LOC100524234,
KCNK3, CD81, LOC106504908, LOC110259118, LOC100158167, LOC100523664, LOC110259866, LOC110259039, OR2V1, LOC102166003, KCNH1, A0A4X1TIL9, EMP3, LOC100524094, SLC41A1, LOC110259009, A0A5G2RC32, LOC110259120, A0A8W4FBC5, F1RHR2, TMPRSS5, LOC100524388, LOC102162678, ATP8B4, TMC3,
LOC110257984, INPP5J, LOC100518591, F1RTF7, LOC100515618, LOC110258905, OR13C8, A0A8W4F908, A0A8W4FHC0, LOC100155519, LOC110258626, LOC100155405, A0A287B1N5, TMEM63A, LOC100513390, LOC110258515, LOC100514032, A0A5G2RAS4, GDE1, A0A4X1T5V1, RASGRP4, LOC110259512, FGFR2, PANX1, LOC100516252,
LOC100153711, KRAS, NMBR, A0A5G2QRC5, LOC100517469, LOC102166402, LOC106509346, AQP2, LOC110258726, A0A287ARS8, OR1B1, PARM1, LOC100513516, A0A287AF61, BEST4, PKD1, SMIM1, TMC4, LOC100523079, LOC100157018, A0A8W4FBM3, LOC100523835, A0A287AB46, S1PR1, NKG7,
LOC110259082, A0A8W4FFS3, CLDN8, KCNK10, ARAP1, NPBWR1, SNAP25, QRFPR, LOC100152311, TMEM150B, LOC100737941, LOC100523780, GPR88, LOC110258886, A0A4X1SGZ6, LOC100522746, A0A8W4FPL1, SLC30A2, A0A8W4FA78, FLT1, LOC100157349, LOC100525599, LOC100620542, PLAUR, OR10G3,
SRC, TAS1R3, LOC100526160, ADD2, AVPR1A, LOC100626697, PIEZO1, LOC100154752, A0A286ZMI8, A0A8W4FC77, SEMA6B, A0A287AMB6, ENPP7, LOC110259005, LOC110258231, LOC100152666, RND1, STXBP1, RHOD, CHIC2, SLC11A1, F1RPI2, OLR1, LOC110255252, SLC5A12,
NTSR1, FCHO1, LOC106507272, A0A287AXC2, NKAIN1, LOC110258622, LOC146405255, NPBWR2, A0A287BI91, OR10D1, MPZL1, GPR75, LOC110259616, LOC110258772, GRM8, LOC100523422, TSPAN8, PCDHB1, A0A287BTJ9, LOC100524789, A0A287AGY4, TMPRSS2, CDC42EP1, SCUBE1, A0A8D0J005,
LOC100520607, LOC100624632, RAP2B, LOC100156611, RRAS2, A0A286ZR33, OR2C3, OR1I1, A0A287B3B9, LOC110256355, LOC100155398, A0A8W4FCP1, GRIN2B, ADGRE1, LOC110258254, MTNR1B, LOC110256089, A0A287ALA6, LOC100155738, A0A287AVA2, LOC100521207, A0A5G2QUX3, ANKRD13A, PCDH11X, TLR9,
TLCD2, ESAM, LOC110258953, A0A8W4FGW5, PCDH18, PLXNA2, ADCY1, LOC110258146, LOC100623999, CNTN6, A0A8W4FBT3, ABCG1, ARHGEF18, ANKRD13D, LOC100518957, TSPAN5, A0A8W4FN72, A0A287AAZ4, SLC9A9, LOC110259008, F1SP63, CFAP95, LOC100523306, A0A8W4FBW5, LOC110255197,
A0A287A2Y2, A0A5G2QLJ7, LOC110261364, LOC100521773, LOC100515886, OR51M1, ARL4C, LOC110259022, LOC110256972, F1RJ97, A0A286ZXG0, CD68, ABCC8, AXL, PCDH10, LOC100513612, LOC100156866, LOC110259901, LOC110258278, OR10J5, LOC110258989, SLC24A2, NRXN1, HMOX2, OR51Q1,
OR9I1, GPR17, P2RY11, ANO8, DSP, A0A8W4FIQ4, HTR3B, P2RX2, LOC100513843, LOC100516963, A0A8W4FQR9, LOC100737025, MMP16, HTR3C, KCNJ12, P2RY10, CLDN16, SLC26A11, OR5B3, LOC100525376, GPR18, SLC35G1, LOC110258236, JPH4, VIPR2,
LOC110259035, F1S803, LYPD5, DGKB, PCDHB7, CHRNA4, DIRAS2, F2RL3, EPS15, OR8D2, TSPAN10, DLG2, LOC100525562, LOC100737921, A0A8W4FB31, CD63, A0A287BJW6, LOC110258056, PANX3, MYO1G, PTGDR2, GAPT, LOC110258644, A0A5G2QFL3, CDC50A,
LOC100620421, ENTPD2, PTPRCAP, OR2B11, LOC100625635, A0A287BKM0, UTS2R, GLRA2, AMER1, LOC100516735, A0A8W4F8B1, IL22RA1, NECTIN4, LOC100623704, TMEM63C, FZD7, UNC5C, TRPM6, PI4K2A, SLC22A17, A0A286ZPW2, LOC100737744, LOC100739672, LOC110259752, DPEP3,
MMP25, PTPRR, PCDH12, LOC110258114, OR51S1, A0A8W4F7E2, A0A8W4F742, DRD2, CDC50B, PLA2R1, LOC100622127, OR52R1, KCNJ10, GRIN2C, LOC110259704, GLRA1, A0A5G2R9P1, SLC7A10, LOC110259633, MYO1B, PLXNB3, LOC110258285, CELSR1, I3LPG1, FZD3,
A0A8W4FCI8, STOML3, ANO5, A0A287A8E2, LOC100737602, PLXNB1, LOC110260574, LOC110257108, LOC100155689, LOC100522627, A0A287BE55, LOC100518434, PTPRO, LOC100154724, ANXA4, LOC100737061, GPIHBP1, KCNT2, SPRED1, OPRK1, RALGPS2, LOC110258511, LOC110258277, A0A8W4F8F6, LOC100521182,
LOC110258855, LOC100739563, LOC110259554, HPN, SLC16A2, ARF4, CMKLR2, HRAS, CNKSR2, GPR22, NPSR1, TMC6, SLC39A8, A0A8W4FE26, SYTL4, TSPAN33, ADORA1, ICAM2, ABCC3, ADGRB3, LOC100514252, A0A8W4FD95, LOC110258605, DRD4, LOC100627234,
A0A8W4FMP2, LOC110260595, LOC100157751, OR10D1S, PCDHA3, CPNE2, LOC100739746, A0A287BK27, A0A8W4FHF4, LOC100522850, A0A286ZTY7, LOC102164683, MEGF10, LOC100525147, F1RIH4, ATP10A, LOC100514941, LOC100622682, OR8K5, GPR52, GPR141, LOC100516990, LOC110258257, LOC100157704, SLC35G2,
A0A8W4FKX7, LOC110259079, A0A287BQP6, LOC100624191, SLC39A2, NPY2R, GPR15, F1RTF9, OR2T1, NEGR1, FZD1, LOC100522729, A0A8W4F6G0, LOC100738217, A0A287BLA8, NCAM1, DTNB, I3L7D7, SLC31A2, LOC110259063, ENTPD8, EPHA5, I3LFG9, A0A5G2R3S4, TMC1,
LSR, HOMER2, A0A8W4FMS1, BRS3, RAB3D, LOC110258753, LOC100523747, A0A8W4FPN8, REPS1, VAMP5, LOC100524494, LOC100513086, LOC110259747, OR2K2, KLRD1, HYCC1, ADCY5, LOC110259614, NF2, A0A8W4FJE4, GAS1, LOC100519633, TEC, LNPEP, LPAR6,
LOC110260674, A0A287AX26, LOC110259124, BTK, A0A286ZR97, LOC100155561, LAMP5, LOC100516454, SGMS2, A0A8W4F6K1, GPRC5A, LOC110258642, LOC110259116, FGFR4, A0A8W4FP53, LOC100739708, LRP4, A0A0G3VP86, P2RY1, TAAR3, LOC100156512, LOC100517545, LOC110258685, LOC396790, OSBPL7,
GPR35, LOC110258612, SLC30A8, LOC100154979, LOC100520543, HRH2, HTR2C, A0A287B8U1, LOC110258718, A0A287A9P6, LOC110258609, SDCBP, GPR27, LOC100624207, EPHA2, DCBLD2, A0A8W4F8W6, CTNND1, GRM5, GLRA3, LOC100512033, CA9, LOC100520723, A0A8D1III2, DCHS2,
F1RNR1, GRM1, A0A8W4FHM2, LOC100738816, A0A5G2QVP8, LOC100153216, RHOU, OR9Q2, RGMB, LOC100625134, TREML1, LOC106509347, LOC396787, LOC100513603, NTRK2, A0A8W4FNC8, LOC100737467, OR4K2, A0A8W4FQA0, ZDHHC5, LOC100521066, LOC100623293, ITM2A, TRPC5, LOC100623744,
TRPC6, ACVRL1, ENPP1, OR52B2, EPB41L3, LOC100152670, LOC110259749, LOC100513271, JAM3, LOC110258289, SLC5A4, SLC16A12, LOC100621852, TENM3, A0A8W4FNZ7, LOC110258262, LY6L, FCAR, A0A286ZQK3, A0A8W4FMI8, A0A287AKS0, OR3A2, A0A286ZK60, CPNE3, F1S7G1,
GPR37, NRP1, A0A287BH94, TTYH3, LOC110256356, GRAMD1C, LOC100738683, LOC110259447, LOC100522787, A0A8W4FE23, LOC100156300, SLC5A1, EXOC1, FZD2, OR13H1, OR3A1, LOC100513969, A0A8W4FES2, LOC100154169, MS4A2, A0A8W4FD93, LOC100511858, ME3, LOC100511243, A0A287B934,
A0A287A3E5, UNC5D, A0A5G2RBJ3, OR2S2, TIE1, LOC100521825, LOC106506441, TEK, LOC100625852, A0A8W4FKJ2, LOC110259085, ARHGAP17, A0A8D0Y6C8, A0A5G2RCR7, TESC, KSR2, A0A8W4FH61, IL17RB, LOC110258558, LOC110259555, LOC110259272, PRND, TJP3, I3LQF2, DGKZ,
OR5AP2, GSG1L, LOC100525053, STXBP2, LOC110259000, LOC100514909, LOC100514628, GRIN3A, MC5R, SLC16A8, FAT2, LOC106509349, SLC1A1, LOC110258425, SLC1A3, LOC100156296, LOC100737876, LOC100519506, RHOV, FLOT2, LOC100152920, LOC100517239, A0A287AJK5, NGFR, LOC100626877,
F1RIL2, OSBPL3, OR6S1, LOC110259738, A0A8W4FB68, LOC100517094, ITSN1, LOC106504857, F1RJ99, A0A5G2RL63, OR2T27, LHFPL5, LOC100626599, CHRNA6, ACAP2, ASIC4, LOC110258500, F1S950, LOC100524604, GPR101, A0A287APU5, OR2Z1, LOC100518052, VANGL2, LOC110259073,
SIPA1L3, PANX2, ACKR5, ABHD17A, SLC16A9, SNAP23, OR10G6, LOC100511184, CCNYL1, LOC100155823, AXIN1, CLCN3, PMP22, ADGRG3, LOC100516420, GRIK3, MLNR, LOC110259608, A0A8W4F9D7, LOC110260682, MARK3, LOC100523887, LOC100155520, LOC100154120, FYB2,
LOC110255244, A0A8W4F8P9, ABCC9, RAB3A, PLXNA3, F1RIM6, LOC110258512, SLC2A11, LOC100153406, F1RNG5, PLD2, PCDH7, LOC100518500, CDHR4, LOC100156119, BACE1, OR10AD1, LOC110261298, SSTR3, LAMP2, LOC100516851, TTC7B, LOC100621701, SLC7A3, KCTD7,
RXFP3, PLPPR5, A0A8W4FJJ6, LPAR1, A0A287AH17, LOC100155931, TMEM198, A0A5G2QB27, A0A5G2QMS7, LOC100523890, RECK, PDGFRA, P2RY2, LOC110258295, TRPV1, LOC100620101, LOC110258747, LOC100524490, CTTN, LOC100624131, TMPRSS11F, SLC22A11, LOC110258741, LOC106508617, CARMIL3,
LOC100521562, CARD11, LOC110258180, A0A8W4FIB9, A0A8W4F942, I3LHU0, MMP24, LOC110259580, GABRB1, ERAS, TBXA2R, A0A287AA36, OR2AT4, SLC6A3, OR7G2, OR5AU1, ATP6V0A2, A0A8W4FHK1, A0A287B4T4, LOC110259042, A0A287A6S4, A0A287BRR3, OR2G2, A0A5G2R6C2, LOC110259611,
A0A8W4FDI0, I3LDL2, A0A287A7I6, ATP8A1, BCR, ADRA1D, LOC100514097, SLC20A2, A0A8W4FIT1, SLC6A5, ANO3, A0A8W4FIA3, MUSK, OR10Z1, A0A5G2QU17, RAP2A, A0A287AYT5, SLC6A1, A0A8W4FGG5, ADORA2B, HCLS1, KCNJ11, LOC100521949, LOC100517934, NEO1,
LOC100514797, LRRC8D, OR52K2, LSAMP, SLA2, A0A5G2QV13, TIAM1, OR6T1, A0A8W4FBJ0, OR6C2, ITPR3, LOC100153261, NRN1, LOC100518060, A0A5G2QCZ6, LOC106509673, LOC100517905, A0A286ZV69, LOC100525329, LOC110258867, ARVCF, A0A8W4FEQ0, C5AR2, A0A4X1TJD4, LOC100515562,
LOC100514452, RELL1, CSPG4, ADCY7, A0A287B3L2, SLC2A9, REM2, CLCA2, CDC42SE2, LOC110258483, MS4A8, OR10AH1, LPAR4, TNK2, A0A287B9M0, RGS14, ADGRL1, LOC100512920, ADAP1, OR10V1, TLCD1, LOC110259549, ASAP2, OR4K17, LRP12,
DNM1, EFNB1, EPHA4, TM7SF3, LOC100523117, PTK2B, LOC100520315, A0A8W4F873, TMEM266, LOC100158165, GPR87, CHRNA9, LOC110256353, GRM4, KRIT1, YES1, LOC110259115, LOC110258058, LOC100522147, LOC100520547, TRPC4, SLC9A3, LOC100155936, LOC100152197, SCN7A,
CNRIP1, LOC110258794, A0A287BNL4, PIEZO2, GPR174, LOC100514828, A0A8W4FG12, LOC100739286, LOC102161660, ADCY8, LOC100622090, F1S7L1, A0A287BA42, LOC110256319, LOC100513523, LOC110258896, OR6V1, GPER1, LOC102165549, A0A8W4FB99, DGKK, PLPP2, LOC100523609, LOC100620839, OLF42-3,
A0A8W4FKQ7, MS4A1, TRPM3, SLC44A1, SLC4A3, ATP9A, LOC100523591, CD19, I3LU19, LOC100516283, DRD5, HRH4, RAPH1, LOC100624524, A0A8W4FMJ4, SLC27A4, ABCC6, GPR20, GPR135, LOC106510297, SLC38A2, LOC110258770, PCDH20, A0A5G2QS38, PTK7,
TACR1, ADGRB1, A0A5G2R1D2, A0A287ACC0, OR51F1, PIP4K2B, A0A5G2QTZ8, SCUBE3, LOC100624683, PLSCR4, LOC110258153, A0A287AT53, LOC100517285, TJP1, MRGPRF, CALHM1, F1RIK6, A0A287ASI6, TAS1R2, SLC6A19, LOC110258994, LOC110259610, DUSP22, OR56A1, LOC110258380,
OR2G3, SLC4A1, PIP5K1A, LOC110259271, SUCNR1, CDC42EP5, A0A287AY67, JPH3, LOC100736663, CELSR2, LOC110258978, LOC110259621, A0A5G2QSX8, SLC26A8, F1RHS9, SPRED2, A0A287AGJ8, A0A8D0T876, PALS1, CELSR3, ECE1, LOC100518792, LOC110256301, GPR50, LOC110258717,
P2RX6, A0A287AYL3, LOC110258997, ATP2B4, LOC100519707, LOC100512519, LOC100152520, A0A5G2QRR3, A0A287AWY1, LOC100736710, LOC100521715, LOC100736637, GNRHR, LOC100623714, JAML, LOC100627493, LOC110256349, GABRB3, CHRM5, MTNR1A, TLR2, LOC100521247, LOC110258988, LOC110256976, STYK1,
GPR173, LOC110258216, GRB14, LOC100627384, LOC100152570, NECTIN2, LOC110259751, LOC110258322, A0A286ZTP2, A0A287BG96, RAB23, A0A287BPS9, A0A287A6R8, GRM6, KCNH8, F1S7L2, S1PR2, A0A8W4F852, GPR160, P2RX1, LOC110259744, CHRNB1, APCDD1, OR8D4, PROKR2,
GRAMD1B, ATP11A, LOC110259557, LOC100519314, SLC43A2, SCART1, CD151, MELTF, LOC110258291, CORO1A, ADRA1B, LOC100620469, VAMP7, IL1R2, SYT13, SLC7A4, LOC110258895, R1C1, OR8B8, LOC110258167, A0A5G2RAP4, GRM7, A0A5G2QL22, LOC100512650, LOC100519378,
LOC100511675, A0A8W4FD42, LOC100623139, LOC110259595, F1RQ95, A0A287AC31, LOC100520951, A0A5G2QCI1, MRAS, CDC42EP2, LOC100515469, SLC16A10, OR4D1, A0A287BRI2, A0A8W4FME1, CRB1, A0A287AWD0, A0A287BBI4, LOC100623013, SLC28A2, LOC100512836, LOC100522923, F1S9B4, I3LDA6, SLC8A1,
LOC100513011, A0A8W4FJT7, RNF43, A0A8W4FN47, LOC100737033, MMP14, LOC106504912, NTM, PKP1, SLITRK6, GABRR1, LOC100524665, ARC, ALPL, LOC100521089, ARRB1, LOC110258148, A0A8W4FFN9, ADGRL2, LTB4R, PDGFRB, A0A287BSW9, ICAM4, LOC100523829, CALHM2,
LOC110259598, GPR34, LOC110259010, MPP4, A0A5G2QJW0, A0A287B678, SPTB, EFNA2, CYSLTR2, KCNK9, CHRM4, LOC100156339, LOC110258244, A0A8W4FFX2, BEST3, EPHB3, TRPM7, SDCBP2, KIRREL2, LOC110258643, TMPRSS6, PAG1, STX4, GPR6, SLC6A6,
NPR2, LOC100521607, OR11L1, A0A8W4F664, A0A287ADM5, CDHR5, A0A8W4FD21, LOC110258730, A0A8W4FBP6, A0A8W4FEH0, LOC106507488, LOC100736743, OR5D14, PRSS8, LOC100514092, LIN7B, LOC100628183, A0A8W4FM52, LOC100519942, I3LAA8, F1SFA0, LOC110258271, PTGER1, LOC100523356, A0A287AS82,
PLEK2, LY6H, RAB8A, LOC100515649, CARMIL1, ADAM7, LPAR2, LOC100524011, LOC100522263, LOC100517422, UNC93A, SLC4A9, FZD6, SPINT1

Genes annotated directly: is active in, IBA; IEA | located in, IEA (67):
ERBB3, TLR3, PTGER2, EPHB4, IL27RA, ADRB3, PLXNA1, CHRNA10, NPFFR1, NPFFR2, MSR1, CD53, SLC5A6, EFR3B, GRM3, NPY1R, CBL, ERBB4, XKR6, SLC26A2, XKR7, CD69, TAAR9, C5AR1, OR6A2,
HTR7, MYD88, GPR19, SCNN1B, IZUMO1R, GIPR, ICAM1, LAG3, XKR8, EDNRA, P2RY8, ADGRF1, SLC52A3, SLC1A4, ASIC2, TMEM81, SLC16A3, GPR171, ADCYAP1R1, SLC29A2, SCNN1A, GRM2, PLXNB2, GDPD2, GHSR,
EFNA5, IFNGR1, HAS2, SLC46A1, CNR2, NT5E, ACVR2A, ASIC3, ADGRG5, SCN2B, SLC19A3, SCNN1G, CHRNA3, VASP, PTGER4, TRPA1, ASIC5

Genes annotated directly: is active in, IBA (768):
A0A286ZJM3 A0A286ZPL9 A0A286ZQB7 A0A286ZUU1 A0A286ZYK7 A0A286ZZ24 A0A287A0E5 A0A287A3M1 A0A287A4G3 A0A287A4N3 A0A287A6M4 A0A287A9T1 A0A287AE08 A0A287AJR1 A0A287AJS7 A0A287AM38 A0A287AMQ5 A0A287AQB5 A0A287ARG9 A0A287ARP2 A0A287AT33 A0A287ATT4 A0A287B1T9 A0A287B4M8 A0A287B5J1
A0A287B7I1 A0A287BA94 A0A287BAK4 A0A287BEC3 A0A287BHG4 A0A287BK01 A0A287BLF6 A0A287BN90 A0A287BNZ6 A0A287BPA6 A0A287BPT6 A0A4X1THN6 A0A4X1VNZ4 A0A5G2Q9W0 A0A5G2QA15 A0A5G2QE87 A0A5G2QF80 A0A5G2QGH1 A0A5G2QH11 A0A5G2QQ87 A0A5G2QTR7 A0A5G2QY36 A0A5G2QZ01 A0A5G2R6H6 A0A5G2R6Q7
A0A5G2RAL2 A0A5G2RCB3 A0A5G2RCC1 A0A5G2RFG8 A0A8D0ZJY1 A0A8W4F6G1 A0A8W4F7I7 A0A8W4F8F2 A0A8W4F9H9 A0A8W4F9N2 A0A8W4FAX9 A0A8W4FB36 A0A8W4FCL7 A0A8W4FCP5 A0A8W4FCZ3 A0A8W4FD72 A0A8W4FE16 A0A8W4FE76 A0A8W4FF84 A0A8W4FFP4 A0A8W4FG02 A0A8W4FHF6 A0A8W4FHH0 A0A8W4FHM4 A0A8W4FHP1
A0A8W4FIG0 A0A8W4FIJ5 A0A8W4FJC4 A0A8W4FJS0 A0A8W4FK53 A0A8W4FKA2 A0A8W4FL72 A0A8W4FLI7 A0A8W4FLU3 A0A8W4FMA6 A0A8W4FME6 A0A8W4FMF8 A0A8W4FMR6 A0A8W4FN28 A0A8W4FNH7 A0A8W4FNK4 A0A8W4FNL0 A0A8W4FP49 A0A8W4FP70 A0A8W4FPD2 A0A900QS94 A1BG ABCC13 ABHD13 ABHD17C
ABL1 ABL2 ACAP1 ACAP3 ACBD6 ACSL4 ACTN2 ACTN3 ACVR1C ADAM18 ADAM20 ADAM21 ADAM29 ADAM30 ADAM32 ADAM3A ADAM9 ADGRA1 ADGRA3 ADGRD2 ADGRE3 ADGRF3 ADGRF4 ADGRG7 AGRN
AGTRAP AJM1 ALDH3B1 ALDH3B2 AMOT AMOTL1 AMOTL2 AMPH ANTXRL ANXA10 ANXA2 ANXA9 APBA1 APBA2 APBA3 APOBR AQP4 AQP8 ARF1 ARF2 ARHGAP15 ARHGAP27 ARHGAP44 ARHGAP9 ARL14
ASAP1 ASAP3 ATP10B ATP11B ATP2C1 ATP2C2 ATP7B ATP8B3 AXIN2 BACE2 BIN1 C1H15orf62 CA12 CA14 CA2 CALHM4 CALHM6 CBLC CCDC141 CD300A CD300C CD300H CD300LB CD300LG CD38
CD46 CD5L CDC42EP4 CEACAM18 CEACAM20 CHAD CHRNB2 CHRNB3 CHRNG CKLF CLCA1 CLCA4 CLCNK CLDND2 CLECL1 CLINT1 CMTM2 CMTM4 CMTM5 CMTM6 CMTM8 CNGA2 CNGA4 CNGB1 CNTNAP1
CNTNAP5 CORO1C CORO2A CORO2B CORO6 CPHL1 CPN2 CPNE4 CPNE5 CPNE8 CPNE9 CRB2 CSNK1G1 CSNK1G2 CSNK1G3 CTNND2 CUPIN1 DCBLD1 DCC DEPTOR DGKG DMBT1 DNM2 DNM3 DOCK1
DOCK3 DPEP2 DTNBP1 DYNAP DYTN ECE2 ECEL1 EDAR EDIL3 EGFLAM EHBP1L1 EHD1 ELFN1 ELFN2 ENHO ENPP5 ENTHD1 EPB41L1 EPHA6 EPN1 EPN3 EPS8 EPS8L1 EPS8L2 ERN1
EVL F1RJL7 F1RJP7 F1RLX5 F1RM58 F1RMG9 F1RSX1 F1S342 F1S4A3 F1SKR1 F1SKR2 F1SNW5 F1SSK0 F1SUY7 F3 F8 FCAMR FCER2 FCHO2 FCHSD1 FES FLT3 FRK FRMD1 FRMPD2
GABRA3 GABRA4 GABRA6 GABRE GABRP GABRR2 GABRR3 GARNL3 GEM GGT7 GPM6A GPM6B GPNMB GPR141B GPR157 GRAP GRAP2 GRIA1 GRIA3 GRIA4 GRID1 GRTP1 GSG1 GSG1L2 GUCY2D
GYPA HCST HEPHL1 HMCN2 HMOX1 HSP90AB1 HSPG2 I3L6Z4 I3L7W9 I3LAQ5 I3LCM1 I3LI30 IFITM1 IFITM10 IFNLR1 IGF2R IGSF21 IGSF23 IL10RB IL17RD IL17REL IL18R1 IL1RAPL2 IL22RA2 IL36R
INHCA INSRR IRAK1 IRAK2 IRAK4 IRS3 ITFG1 ITK ITPR1 K7GLM8 KCNH4 KCNH5 KCNJ14 KCNJ3 KCNJ4 KCNJ5 KCNJ6 KCNJ8 KCNJ9 KCNK15 KCNK5 KCNK6 KCNK7 KCNN1 KCNN2
KIF13B KLRB1 LAMA3 LAMA4 LCP1 LHFPL3 LHFPL4 LIM2 LINGO2 LINGO3 LINGO4 LLGL2 LMBR1 LOC100049687 LOC100152536 LOC100153359 LOC100156142 LOC100156421 LOC100156854 LOC100157785 LOC100511639 LOC100512156 LOC100512285 LOC100512780 LOC100512810
LOC100512888 LOC100512905 LOC100513779 LOC100513907 LOC100514149 LOC100514275 LOC100514700 LOC100514822 LOC100514951 LOC100515049 LOC100515176 LOC100515551 LOC100515742 LOC100515837 LOC100516336 LOC100516957 LOC100517462 LOC100517850 LOC100518320 LOC100518417 LOC100518442 LOC100518535 LOC100518860 LOC100519082 LOC100520329
LOC100520823 LOC100521688 LOC100521984 LOC100522351 LOC100523440 LOC100523660 LOC100523732 LOC100523789 LOC100523792 LOC100523969 LOC100524147 LOC100524318 LOC100524499 LOC100524773 LOC100524972 LOC100525275 LOC100525554 LOC100622380 LOC100622460 LOC100622479 LOC100623462 LOC100625711 LOC100626120 LOC100626247 LOC100626318
LOC100626407 LOC100626505 LOC100627089 LOC100736569 LOC100736623 LOC100737764 LOC100737875 LOC100738425 LOC100738720 LOC100738769 LOC100739499 LOC100739707 LOC102161418 LOC102161654 LOC102164585 LOC106504191 LOC106504436 LOC106505329 LOC106507518 LOC106507519 LOC106508706 LOC110255267 LOC110255287 LOC110255291 LOC110255845
LOC110255849 LOC110256000 LOC110256875 LOC110257099 LOC110257570 LOC110258252 LOC110258345 LOC110258535 LOC110258546 LOC110258575 LOC110258877 LOC110258878 LOC110259017 LOC110259104 LOC110259331 LOC110259636 LOC110259762 LOC110260932 LOC110261034 LOC110261043 LOC110261361 LOC396788 LRFN1 LRP10 LRP3
LRRC17 LRRC24 LRRC3B LRRC4 LRRC4B LRRC4C LRRN1 LRRN2 LRRN3 LRRTM1 LRRTM2 LRRTM3 LST1 LTF LY75 MAL MANSC4 MARCO MEGF6 MET MFSD12 MICAL1 MICALL1 MMEL1 MPDZ
MPP2 MPP7 MPZL2 MPZL3 MRC2 MS4A10 MS4A12 MS4A13 MS4A14 MS4A15 MS4A5 MS4A7 MX1 MX2 MYADM MYCBP2 MYO1A MYO1D MYO1E MYO1F MYO1H MYOT NALF2 NCK1 NECTIN3
NEXN NOS1 NOS2 NOX5 NPC1L1 NPR1 NRP2 NRXN3 ODAD3 OR52W1 OSBP OSBP2 OSBPL1A OSCAR OSCP1 PACSIN2 PAPLN PATJ PIK3CB PIK3CD PILRA PIP4K2C PIP4P1 PIP5K1B PIP5K1C
PIP5KL1 PLCD1 PLCD3 PLD1 PLEK PLEKHA3 PLP2 PLPPR2 PLPPR3 PLS1 PLS3 PLSCR5 PLXNC1 PMEL PRICKLE1 PRICKLE3 PRICKLE4 PRMT8 PRPH PRPH2 PRSS36 PRSS51 PSTPIP2 PTEN PTK6
PTPN5 PTPN7 PVR PVRIG RAB12 RAB20 RAB26 RAB3GAP2 RAB40B RAB40C RAB5B RAB8B RAC2 RAC3 RALGDS RAP1GAP RAPGEF1 RAPGEF5 RAPGEFL1 RASGEF1A RASGEF1C RASGRF1 RASGRF2 RASGRP3 RASL12
REM1 REPS2 RERG RGS11 RGS12 RGS9 RHEB RHEBL1 RHOBTB1 RND2 RNF215 RNH1 ROM1 ROR2 RRAD RRH RSL1D1 RTBDN RYK SAMD8 SCARB2 SCHIP1 SCTR SECTM1 SEMA3A
SEMA3B SEMA3C SEMA3D SEMA3E SEMA3F SEMA3G SEMA4C SEMA5A SEMA5B SGMS1 SH2B3 SH3BP1 SH3D19 SHC2 SHC3 SHC4 SIDT1 SIGIRR SIGLEC10 SIGLEC14 SIGLEC5 SIRPB2 SLC10A2 SLC10A3 SLC10A6
SLC13A1 SLC13A2 SLC13A4 SLC15A2 SLC16A14 SLC16A4 SLC16A5 SLC16A6 SLC19A1 SLC1A2 SLC1A7 SLC22A14 SLC22A23 SLC22A4 SLC22A8 SLC26A10 SLC26A4 SLC26A7 SLC27A3 SLC27A5 SLC30A3 SLC38A3 SLC38A4 SLC38A5 SLC39A12
SLC39A14 SLC39A5 SLC44A4 SLC48A1 SLC4A11 SLC5A10 SLC5A3 SLC5A8 SLC5A9 SLC6A14 SLC6A20 SLC6A7 SLC7A13 SLC7A14 SLC9A4 SLC9A8 SLC9C1 SNAP29 SNX18 SNX33 SORBS3 SOS2 SPTA1 SPTAN1 SPTBN2
SPTBN4 SPTBN5 SRMS ST14 STAU2 STEAP3 STIM1 STX17 SVOP SVOPL SYT1 SYT10 SYT12 SYT2 SYT3 SYT4 SYT5 SYT9 SYTL5 TBC1D2 TBC1D2B TCAF1 TENM2 TEX38 TF
TGFBR3L THSD7B TLR1 TLR10 TLR8 TM2D1 TMEM116 TMEM130 TMEM198B TMEM202 TMEM278 TMPRSS9 TNFRSF19 TNFRSF1B TNFSF9 TNK1 TRBV19 TRBV25-1 TRBV27 TRBV3-1 TRBV9 TRIM23 TRPM1 TRPM5 TSPAN11
TSPAN18 TSPAN19 TSPAN2 TSPAN3 TSPAN6 TSPAN7 TSPAN9 UNC13A UNC13C UNC5CL UPK1B VAMP2 VAMP3 VAPB VLDLR VSIR VSTM1 WHRN

Genes annotated directly: is active in, IEA | located in, IEA (36):
- CD79A (CD79a molecule)
- GFRA4 (GDNF family receptor alpha 4)
- GPR25 (G protein-coupled receptor 25)
- PEAR1 (platelet endothelial aggregation receptor 1)
- CACNA2D1 (calcium voltage-gated channel auxiliary subunit alpha2delta 1)
- GPR68 (G protein-coupled receptor 68)
- SCN11A (sodium voltage-gated channel alpha subunit 11)
- SLC12A2 (solute carrier family 12 member 2)
- IL2RG (interleukin 2 receptor subunit gamma)
- ITGAL (integrin subunit alpha L)
- FLVCR1 (FLVCR choline and heme transporter 1)
- MINPP1 (multiple inositol-polyphosphate phosphatase 1)
- SLC12A3 (solute carrier family 12 member 3)
- C3AR1 (complement C3a receptor 1)
- CX3CR1 (C-X3-C motif chemokine receptor 1)
- CDC25C (cell division cycle 25C)
- ITGA2B (integrin subunit alpha 2b)
- TIGIT (T cell immunoreceptor with Ig and ITIM domains)
- GFRA2 (GDNF family receptor alpha 2)
- MTOR (mechanistic target of rapamycin kinase)
- ORAI1 (ORAI calcium release-activated calcium modulator 1)
- RIPK2 (receptor interacting serine/threonine kinase 2)
- SCN10A (sodium voltage-gated channel alpha subunit 10)
- FLVCR2 (FLVCR heme transporter 2)
- OSMR (oncostatin M receptor)
- ICOS (inducible T cell costimulator)
- ABCC5 (ATP binding cassette subfamily C member 5)
- AP2A2 (adaptor related protein complex 2 subunit alpha 2)
- JOSD1 (Josephin domain containing 1)
- TNFRSF1A (TNF receptor superfamily member 1A)
- CD86 (CD86 molecule)
- CD79B (CD79b molecule)
- AP2A1 (adaptor related protein complex 2 subunit alpha 1)
- IL13RA2 (interleukin 13 receptor subunit alpha 2)
- MPL (MPL proto-oncogene, thrombopoietin receptor)
- PRF1 (perforin 1)

Genes annotated directly: is active in, IBA | located in, IEA; ISS (43):
CFTR, IFNAR1, ENTPD1, TGFBR1, SLC2A4, OPRL1, ADRB2, HTR1D, ITM2B, NPC1, VIPR1, TSHR, MC1R, RHCG, TGFBR2, HTR1E, CD9, DUOX1, FSHR, ADRB1, HTR2B, DRD1, APP, HTR2A, CHRM3,
ALOX15, FOLH1B, TGFBR3, AQP1, SLC22A6, PIP4K2A, CHRM2, SLC4A4, ENPEP, TLR4, HCRTR1, KITLG, SLC7A2, SLC2A2, CDC42, PIK3CG, SLC9A1, OXTR

Genes annotated directly: located in, IEA; ISS (40):
PRKACB, IL6R, KCNB1, CTLA4, LIPE, DAG1, ITGB1, MME, ZP3, CD40LG, ITGB6, TFRC, RHBG, CASP1, GJA1, ATP6V1A, CD3E, KCNMA1, HYAL3, CYBA, ATP1A1, JUP, ZP2, CAPN1, KCNE1,
CDH5, SLC44A2, OGT, FAS, DIO3, PECAM1, HMGB1, COMT, PIGR, LPL, PRKACA, DSG1, PRKAR1A, CLIC1, CD247

Genes annotated directly: is active in, IBA; IEA (16):
ACKR1, ADGRG2, CHRNA7, GDPD5, HAVCR2, HTR3A, IFNGR2, IL20RA, NINJ1, RIC8A, RIC8B, SLC26A1, SLC26A9, STX11, TLR5, TLR6

Genes annotated directly: is active in, IEA (33):
- CLU (clusterin)
- SLAMF1 (signaling lymphocytic activation molecule family member 1)
- CLEC7A (C-type lectin domain containing 7A)
- ABCA2 (ATP binding cassette subfamily A member 2)
- ITGAD (integrin subunit alpha D)
- IL4R (interleukin 4 receptor)
- SMAD7 (SMAD family member 7)
- EXTL3 (exostosin like glycosyltransferase 3)
- IL9R (interleukin 9 receptor)
- UMOD (uromodulin)
- PTPN6 (protein tyrosine phosphatase non-receptor type 6)
- AP2B1 (adaptor related protein complex 2 subunit beta 1)
- PIK3C3 (phosphatidylinositol 3-kinase catalytic subunit type 3)
- PDCD1 (programmed cell death 1)
- GPR158 (G protein-coupled receptor 158)
- SLC2A10 (solute carrier family 2 member 10)
- INHA (inhibin subunit alpha)
- THBD (thrombomodulin)
- SPACA6
- TIMD4 (T cell immunoglobulin and mucin domain containing 4)
- FGL1 (fibrinogen like 1)
- SDC1 (syndecan 1)
- GCG (glucagon)
- BMP2 (bone morphogenetic protein 2)
- TMEM43 (transmembrane protein 43)
- IL7R (interleukin 7 receptor)
- SLC35F2 (solute carrier family 35 member F2)
- TMEM163 (transmembrane protein 163)
- AFAP1 (actin filament associated protein 1)
- INHBA (inhibin subunit beta A)
- ENPP3 (ectonucleotide pyrophosphatase/phosphodiesterase 3)
- CD83 (CD83 molecule)
- PGR (progesterone receptor)

Genes annotated directly: is active in, IBA | located in, ISS; IEA (37):
ABCG2A, ACE, ADAM10, AGTR1, AQP5, BDKRB1, CCKBR, CLCN5, CLDN17, CMKLR1, EDNRB, F2R, FLOT1, FYN, GGT1, GPR39, GUCY2C, HCRTR2, HSP90AA1, ITM2C, KCNJ2, LHCGR, LIMA1, MC4R, MLC1,
PDZD11, RAB5A, RHO, RHOA, SLC22A1, SLC22A7, SLC2A1, SLC31A1, STEAP1, VCL, VDAC1, VIM

Genes annotated directly: located in, IEA | is active in, IBA (7):
MSN, DGKA, ACVR2B, S1PR5, MFSD6, RDX, NECAP1

Genes annotated directly: colocalizes with, IEA (11):
- AIP (aryl hydrocarbon receptor interacting protein)
- CHMP2B (charged multivesicular body protein 2B)
- CHMP4A (charged multivesicular body protein 4A)
- GAS2L2 (growth arrest specific 2 like 2)
- H2BC11 (H2B clustered histone 11)
- NEDD4L (NEDD4 like E3 ubiquitin protein ligase)
- PDXP (pyridoxal phosphatase)
- PTPN1 (protein tyrosine phosphatase non-receptor type 1)
- RASAL1 (RAS protein activator like 1)
- UCHL1 (ubiquitin C-terminal hydrolase L1)
- WWOX (WW domain containing oxidoreductase)

Genes annotated directly: is active in, IBA | located in, ISS (4):
- PKP4 (plakophilin 4)
- SLC5A11 (solute carrier family 5 member 11)
- EPCAM (epithelial cell adhesion molecule)
- DUOX2 (dual oxidase 2)

Genes annotated directly: located in, IEA; ISS | is active in, IBA (12):
CASR, EFNA1, CYBB, OPRM1, CD163, AQP3, ATP2B1, SLC2A3, BDKRB2, LDLR, BEST1, AMBP

Genes annotated directly: located in, ISS; IEA (44):
AAK1, ARL6IP5, ATP1B1, ATP5F1A, CAV3, CCRL2, CD1.1, CGAS, CKB, CLEC5A, COPB1, CXCR4, DIO1, ENPP6, FCGR3A, GCGR, GHR, GJC1, GLUL, GPR4, KCNH2, KCNQ1, LOC100521743, MCHR1, OPALIN,
PDE2A, PLP1, POPDC1, PRNP, PTGER3, RAB11A, RABAC1, RACK1, RAMP1, RGS2, ROCK2, RPSA, SELENOK, STING1, SUMO1, TMEM59, TREM1, TYROBP, ZP4

Genes annotated directly: located in, ISS (5):
- CAPN3 (calpain 3)
- ACTB (actin beta)
- CACNG1 (calcium voltage-gated channel auxiliary subunit gamma 1)
- NPTXR (neuronal pentraxin receptor)
- STAT3 (signal transducer and activator of transcription 3)

Shown not to apply (1):
- MCOLN2 (mucolipin TRP cation channel 2): is active in, IBA
